Organism: Homo sapiens
Source: miEAA, MNDR precursor

microRNAs (241):
hsa-mir-489, hsa-mir-124-1, hsa-mir-526a-1, hsa-mir-100, hsa-mir-521-2, hsa-mir-17, hsa-mir-30c-1, hsa-mir-23b, hsa-mir-124-3, hsa-mir-512-1, hsa-mir-224, hsa-mir-520h, hsa-mir-196a-1, hsa-mir-370, hsa-mir-328, hsa-mir-29b-1, hsa-mir-95, hsa-mir-515-1, hsa-mir-9-3, hsa-mir-488, hsa-mir-498, hsa-mir-515-2, hsa-mir-194-1, hsa-mir-192, hsa-mir-381,
hsa-mir-518e, hsa-mir-212, hsa-mir-28, hsa-mir-136, hsa-mir-26a-1, hsa-mir-497, hsa-mir-369, hsa-let-7a-1, hsa-mir-18a, hsa-mir-483, hsa-mir-516a-2, hsa-mir-96, hsa-mir-379, hsa-mir-525, hsa-mir-518c, hsa-mir-133b, hsa-mir-155, hsa-mir-496, hsa-mir-154, hsa-mir-140, hsa-mir-126, hsa-mir-520a, hsa-mir-142, hsa-mir-302d, hsa-mir-184,
hsa-mir-302c, hsa-mir-153-2, hsa-mir-193b, hsa-mir-431, hsa-mir-485, hsa-mir-652, hsa-mir-135a-1, hsa-mir-517c, hsa-mir-412, hsa-mir-374a, hsa-mir-30d, hsa-mir-29b-2, hsa-mir-377, hsa-mir-203a, hsa-mir-23a, hsa-mir-30b, hsa-mir-99b, hsa-mir-141, hsa-mir-491, hsa-mir-302a, hsa-mir-182, hsa-mir-204, hsa-let-7b, hsa-mir-216a, hsa-mir-519e,
hsa-mir-27b, hsa-mir-301a, hsa-mir-129-1, hsa-mir-493, hsa-mir-526a-2, hsa-let-7a-2, hsa-mir-132, hsa-mir-139, hsa-mir-125a, hsa-mir-150, hsa-mir-214, hsa-mir-376a-1, hsa-mir-524, hsa-mir-148a, hsa-mir-15a, hsa-mir-187, hsa-mir-208a, hsa-mir-195, hsa-mir-205, hsa-mir-7-1, hsa-mir-299, hsa-mir-130a, hsa-mir-521-1, hsa-mir-517a, hsa-mir-152,
hsa-mir-1-2, hsa-mir-520d, hsa-mir-151a, hsa-mir-331, hsa-mir-26a-2, hsa-mir-34c, hsa-mir-128-2, hsa-mir-124-2, hsa-mir-376b, hsa-mir-146b, hsa-mir-200b, hsa-mir-222, hsa-mir-210, hsa-mir-10a, hsa-mir-340, hsa-mir-22, hsa-mir-194-2, hsa-mir-206, hsa-mir-325, hsa-mir-93, hsa-mir-92a-1, hsa-mir-373, hsa-mir-20a, hsa-let-7d, hsa-mir-335,
hsa-mir-33a, hsa-mir-372, hsa-mir-19a, hsa-mir-26b, hsa-mir-200a, hsa-mir-494, hsa-mir-519a-1, hsa-mir-367, hsa-mir-185, hsa-mir-134, hsa-mir-200c, hsa-mir-380, hsa-mir-149, hsa-mir-516a-1, hsa-mir-338, hsa-mir-21, hsa-mir-30a, hsa-mir-153-1, hsa-mir-16-2, hsa-mir-9-1, hsa-mir-15b, hsa-mir-1-1, hsa-mir-410, hsa-mir-527, hsa-mir-31,
hsa-mir-181b-2, hsa-mir-29a, hsa-mir-199a-1, hsa-mir-138-1, hsa-mir-181b-1, hsa-mir-34b, hsa-mir-329-2, hsa-mir-107, hsa-mir-199a-2, hsa-mir-518d, hsa-let-7f-1, hsa-mir-133a-1, hsa-mir-512-2, hsa-mir-382, hsa-mir-522, hsa-mir-197, hsa-mir-495, hsa-mir-516b-1, hsa-mir-218-1, hsa-mir-138-2, hsa-mir-106a, hsa-mir-519c, hsa-mir-375, hsa-mir-199b, hsa-mir-432,
hsa-mir-25, hsa-mir-499a, hsa-mir-433, hsa-mir-490, hsa-mir-7-2, hsa-mir-409, hsa-mir-383, hsa-mir-324, hsa-mir-137, hsa-mir-135b, hsa-mir-219a-1, hsa-mir-518a-2, hsa-mir-19b-1, hsa-mir-519d, hsa-mir-339, hsa-mir-128-1, hsa-mir-520c, hsa-mir-215, hsa-mir-342, hsa-mir-183, hsa-mir-518f, hsa-let-7g, hsa-mir-34a, hsa-mir-346, hsa-mir-520f,
hsa-mir-449a, hsa-mir-30c-2, hsa-mir-296, hsa-mir-122, hsa-mir-130b, hsa-mir-376c, hsa-mir-202, hsa-mir-320a, hsa-mir-337, hsa-mir-517b, hsa-let-7e, hsa-mir-211, hsa-mir-32, hsa-mir-487a, hsa-mir-125b-1, hsa-mir-520g, hsa-mir-127, hsa-mir-29c, hsa-mir-518b, hsa-mir-520b, hsa-mir-519a-2, hsa-mir-101-2, hsa-mir-345, hsa-mir-523, hsa-mir-143,
hsa-mir-302b, hsa-mir-133a-2, hsa-mir-30e, hsa-mir-196b, hsa-mir-24-1, hsa-mir-27a, hsa-mir-198, hsa-mir-106b, hsa-mir-103a-2, hsa-mir-518a-1, hsa-mir-516b-2, hsa-mir-221, hsa-mir-329-1, hsa-mir-520e, hsa-mir-526b, hsa-mir-519b

microRNA set: Melanoma and neural system tumor syndrome
